# Brachydactyly type A3

Organism: Homo sapiens
Source: Enrichr library DisGeNET
Set type: genes associated with a disease
Resource: https://www.disgenet.org

Genes (14):
H19, GATA1, HOXD13, TFAP2B, DVL1, RUNX2, GJA1, WNT5A, BMP2, GDF5, IGF2, BMPR1B, RBBP8, ROR2
